Organism: Mus musculus (genes given as human orthologs)
Source: Harmonizome dataset MPO Gene-Phenotype Associations
Set type: phenotype
Association: gene-phenotype associations from phenotyping studies of knockout mice
Measurement: association by various assays depending on phenotype

Genes (46):
- ADAMTS6 (ADAM metallopeptidase with thrombospondin type 1 motif 6)
- CXCL12 (C-X-C motif chemokine ligand 12)
- TGFB2 (transforming growth factor beta 2)
- HECTD1 (HECT domain E3 ubiquitin protein ligase 1)
- PDS5B (PDS5 cohesin associated factor B)
- HEY2 (hes related family bHLH transcription factor with YRPW motif 2)
- BMP4 (bone morphogenetic protein 4)
- FGF19 (fibroblast growth factor 19)
- NTF3 (neurotrophin 3)
- FGFRL1 (fibroblast growth factor receptor like 1)
- SMARCA4 (SWI/SNF related BAF chromatin remodeling complex subunit ATPase 4)
- RERE (arginine-glutamic acid dipeptide repeats)
- MYH10 (myosin heavy chain 10)
- ADAM19 (ADAM metallopeptidase domain 19)
- LTBP1 (latent transforming growth factor beta binding protein 1)
- PDS5A (PDS5 cohesin associated factor A)
- NOS3 (nitric oxide synthase 3)
- CCDC39 (coiled-coil domain 39 molecular ruler complex subunit)
- TBX1 (T-box transcription factor 1)
- DNM2 (dynamin 2)
- MRTFB (myocardin related transcription factor B)
- LRP2 (LDL receptor related protein 2)
- DCTN5 (dynactin subunit 5)
- NSD2 (nuclear receptor binding SET domain protein 2)
- ODAD2 (outer dynein arm docking complex subunit 2)
- ECE1 (endothelin converting enzyme 1)
- CREBBP (CREB binding lysine acetyltransferase)
- SEMA3C (semaphorin 3C)
- ANKS6 (ankyrin repeat and sterile alpha motif domain containing 6)
- EP300 (EP300 lysine acetyltransferase)
- PRICKLE1 (prickle planar cell polarity protein 1)
- AP2B1 (adaptor related protein complex 2 subunit beta 1)
- GPC3 (glypican 3)
- CXCR4 (C-X-C motif chemokine receptor 4)
- SUFU (SUFU negative regulator of hedgehog signaling)
- ACKR3 (atypical chemokine receptor 3)
- ZBTB14 (zinc finger and BTB domain containing 14)
- EDNRA (endothelin receptor type A)
- SOX4 (SRY-box transcription factor 4)
- TBX5 (T-box transcription factor 5)
- DAW1 (dynein assembly factor with WD repeats 1)
- SMAD6 (SMAD family member 6)
- FBLN1 (fibulin 1)
- GBX2 (gastrulation brain homeobox 2)
- ROR2 (ROR family WNT receptor 2)
- FGFR2 (fibroblast growth factor receptor 2)

Gene set: abnormal interventricular septum membranous part morphology
any structural anomaly of the membranous portion of the wall between the two lower chambers of the heart (Mammalian Phenotype Ontology, MP_0008823)
Link: http://www.informatics.jax.org/searches/Phat.cgi?id=MP:0008823
